Organism: Homo sapiens
Source: Harmonizome dataset HMDB Metabolites of Enzymes
Set type: metabolite
Association: protein-metabolite associations by manual literature curation
Measurement: association by literature curation

Genes (34):
APOA1, APOA4, APOA5, APOB, APOC3, APOE, CD36, CEL, CES1, CETP, CPT1A, CPT1B, CPT2, DGAT1, DGAT2, LIPA, LIPC, LIPE, LIPF, LIPG, LPL, MGLL, MOGAT1, MOGAT2, MOGAT3,
MTTP, P4HB, PLB1, PNLIP, PNLIPRP1, PNLIPRP2, PNPLA3, PNPLA4, SLC27A1

Gene list: TG(20:5(5Z,8Z,11Z,14Z,17Z)/20:3(5Z,8Z,11Z)/20:5(5Z,8Z,11Z,14Z,17Z))
Link: http://www.hmdb.ca/metabolites/HMDB55733
